GO term: activation of protein kinase C activity
Species: Macaca mulatta
Database: Gene Ontology annotations
Description: Any process that initiates the activity of the inactive enzyme protein kinase C.
Identifier: GO:1990051
Synonyms: PKC activation; protein kinase C activation
Parent terms: is a activation of protein kinase activity
Aspect: biological process
Evidence codes: ISS sequence or structural similarity

Genes annotated directly (1):
- LEP (leptin): involved in, ISS
